GO term: phosphatidylinositol-3-phosphate biosynthetic process
Species: Arabidopsis thaliana
Database: Gene Ontology annotations
Description: The chemical reactions and pathways resulting in the formation of phosphatidylinositol-3-phosphate, a phosphatidylinositol monophosphate carrying the phosphate group at the 3-position.
Identifier: GO:0036092
Synonyms: phosphatidylinositol-3-phosphate anabolism; phosphatidylinositol-3-phosphate biosynthesis; phosphatidylinositol-3-phosphate formation; phosphatidylinositol-3-phosphate synthesis; PI(3)P biosynthesis; PtdIns3P biosynthesis
Parent terms: is a phosphatidylinositol phosphate biosynthetic process
Aspect: biological process
Evidence codes: IBA biological aspect of ancestor; IDA direct assay; IEA electronic annotation

Genes annotated directly (4):
- ATSAC1 (Phosphoinositide phosphatase family protein): involved in, IDA PMID:15805481
- AT2G32760 (UV radiation resistance-associated protein): involved in, IBA
- VPS34 (vacuolar protein sorting 34): involved in, IBA
- AT2G45990 (ribosomal RNA small subunit methyltransferase G): involved in, IBA

Genes annotated directly: involved in, IEA (6):
5PTASE11, AT1G17340, AT3G14205, AT3G43220, AT5G20840, TOR
